GO term: G2/M transition of mitotic cell cycle
Species: Candida tropicalis MYA-3404
Database: Gene Ontology annotations
Description: The mitotic cell cycle transition by which a cell in G2 commits to M phase. The process begins when the kinase activity of M cyclin/CDK complex reaches a threshold high enough for the cell cycle to proceed. This is accomplished by activating a positive feedback loop that results in the accumulation of unphosphorylated and active M cyclin/CDK complex.
Identifier: GO:0000086
Synonyms: mitotic G2/M transition
Parent terms: is a mitotic cell cycle phase transition; is a cell cycle G2/M phase transition
Aspect: biological process
Evidence codes: IEA electronic annotation

Genes annotated directly: acts upstream of or within, IEA (6):
- DAD2 (Dad2p)
- SLA2 (Sla2p)
- SWE1 (tyrosine protein kinase)
- CDC4 (SCF ubiquitin ligase complex subunit)
- SHP1 (protein phosphatase regulator)
- CTRG_05667 (uncharacterized protein)
